Gene list: Autosomal dominant adult-onset proximal spinal muscular atrophy ORPHA:209335
Species: Homo sapiens
Database: Enrichr library Orphanet Augmented 2021
Set type: genes associated with a disease
Resource: http://www.orphadata.org/

Genes (101):
- AADAT (aminoadipate aminotransferase)
- ABI2 (abl interactor 2)
- ADNP (activity dependent neuroprotector homeobox)
- AGAP1 (ArfGAP with GTPase domain, ankyrin repeat and PH domain 1)
- AHCYL1 (adenosylhomocysteinase like 1)
- AIF1L (allograft inflammatory factor 1 like)
- AMOTL2 (angiomotin like 2)
- AP2B1 (adaptor related protein complex 2 subunit beta 1)
- APBB2 (amyloid beta precursor protein binding family B member 2)
- ARFGEF3 (ARFGEF family member 3)
- ARHGAP35 (Rho GTPase activating protein 35)
- ARHGAP39 (Rho GTPase activating protein 39)
- ARHGEF12 (Rho guanine nucleotide exchange factor 12)
- ASAP2 (ArfGAP with SH3 domain, ankyrin repeat and PH domain 2)
- ATP2A2 (ATPase sarcoplasmic/endoplasmic reticulum Ca2+ transporting 2)
- ATP9A (ATPase phospholipid transporting 9A)
- CAMSAP2 (calmodulin regulated spectrin associated protein family member 2)
- CAP2 (cyclase associated actin cytoskeleton regulatory protein 2)
- CDC42BPA (CDC42 binding protein kinase alpha)
- CDC42BPB (CDC42 binding protein kinase beta)
- CLTC (clathrin heavy chain)
- CPE (carboxypeptidase E)
- CTTN (cortactin)
- DAG1 (dystroglycan 1)
- DDAH1 (dimethylarginine dimethylaminohydrolase 1)
- DLG1 (discs large MAGUK scaffold protein 1)
- DSTN (destrin, actin depolymerizing factor)
- EEF1A2 (eukaryotic translation elongation factor 1 alpha 2)
- EHBP1 (EH domain binding protein 1)
- ENAH (ENAH actin regulator)
- EPB41L1 (erythrocyte membrane protein band 4.1 like 1)
- EPB41L4B (erythrocyte membrane protein band 4.1 like 4B)
- EPB41L5 (erythrocyte membrane protein band 4.1 like 5)
- EPN2 (epsin 2)
- FIGN (fidgetin, microtubule severing factor)
- FNBP1L (formin binding protein 1 like)
- GAREM1 (GRB2 associated regulator of MAPK1 subtype 1)
- HSPA12A (heat shock protein family A (Hsp70) member 12A)
- JPH1 (junctophilin 1)
- KCTD3 (potassium channel tetramerization domain containing 3)
- KIAA1217 (KIAA1217)
- KIAA1549 (KIAA1549)
- KIF1B (kinesin family member 1B)
- KIFBP (kinesin family binding protein)
- LAPTM4B (lysosomal protein transmembrane 4 beta)
- LARP1 (La ribonucleoprotein 1, translational regulator)
- LYPD6 (LY6/PLAUR domain containing 6)
- MAGI1 (membrane associated guanylate kinase, WW and PDZ domain containing 1)
- MAGI3 (membrane associated guanylate kinase, WW and PDZ domain containing 3)
- MAP4 (microtubule associated protein 4)
- MPDZ (multiple PDZ domain crumbs cell polarity complex component)
- MRTFB (myocardin related transcription factor B)
- MTA3 (metastasis associated 1 family member 3)
- MYO6 (myosin VI)
- NBPF1 (NBPF member 1)
- NCKAP1 (NCK associated protein 1)
- NEDD4L (NEDD4 like E3 ubiquitin protein ligase)
- NFIB (nuclear factor I B)
- NGRN (neugrin, neurite outgrowth associated)
- NOMO1 (NODAL modulator 1)
- NOS1AP (nitric oxide synthase 1 adaptor protein)
- NPEPPS (aminopeptidase puromycin sensitive)
- NR2F2 (nuclear receptor subfamily 2 group F member 2)
- NUCKS1 (nuclear casein kinase and cyclin dependent kinase substrate 1)
- OTUD7B (OTU deubiquitinase 7B)
- PALS1 (protein associated with LIN7 1, MAGUK p55 family member)
- PARD3 (par-3 family cell polarity regulator)
- PCGF2 (polycomb group ring finger 2)
- PCLO (piccolo presynaptic cytomatrix protein)
- PFKM (phosphofructokinase, muscle)
- PFN2 (profilin 2)
- PHKA1 (phosphorylase kinase regulatory subunit alpha 1)
- PKP4 (plakophilin 4)
- PREPL (prolyl endopeptidase like)
- PTK2 (protein tyrosine kinase 2)
- PTPN21 (protein tyrosine phosphatase non-receptor type 21)
- PTPRF (protein tyrosine phosphatase receptor type F)
- RAB6A (RAB6A, member RAS oncogene family)
- RABGAP1 (RAB GTPase activating protein 1)
- RBFOX2 (RNA binding fox-1 homolog 2)
- RHOBTB3 (Rho related BTB domain containing 3)
- SEZ6L2 (seizure related 6 homolog like 2)
- SHROOM2 (shroom family member 2)
- SPIRE1 (spire type actin nucleation factor 1)
- STAU1 (staufen double-stranded RNA binding protein 1)
- STXBP1 (syntaxin binding protein 1)
- SYT7 (synaptotagmin 7)
- TCAF1 (TRPM8 channel associated factor 1)
- TEAD1 (TEA domain transcription factor 1)
- TJP1 (tight junction protein 1)
- TMEM245 (transmembrane protein 245)
- TOM1L1 (target of myb1 like 1 membrane trafficking protein)
- TRIM37 (tripartite motif containing 37)
- VAPB (VAMP associated protein B and C)
- VKORC1L1 (vitamin K epoxide reductase complex subunit 1L1)
- WASF3 (WASP family member 3)
- WASL (WASP like actin nucleation promoting factor)
- YAP1 (Yes1 associated transcriptional regulator)
- YWHAE (tyrosine 3-monooxygenase/tryptophan 5-monooxygenase activation protein epsilon)
- ZFYVE9 (zinc finger FYVE-type containing 9)
- ZNF664 (zinc finger protein 664)
